Organism: Homo sapiens
Source: DSigDB
Evidence: approved drug, PubChem bioassay activity

Targets (8):
- DRD2 (dopamine receptor D2)
- DRD3 (dopamine receptor D3)
- HTR1A (5-hydroxytryptamine receptor 1A)
- HTR1B (5-hydroxytryptamine receptor 1B)
- HTR1D (5-hydroxytryptamine receptor 1D)
- HTR2A (5-hydroxytryptamine receptor 2A)
- HTR2B (5-hydroxytryptamine receptor 2B): Ki 0.0014 uM; EC50 0.013 uM
- HTR2C (5-hydroxytryptamine receptor 2C)

Compound: cabergoline
